# all-trans-retinol 13,14-reductase activity

Organism: Rattus norvegicus
Source: Gene Ontology annotations
Aspect: molecular function
Evidence codes: IBA biological aspect of ancestor; IEA electronic annotation; ISO sequence orthology; ISS sequence or structural similarity

Catalysis of the reaction: all-trans-13,14-dihydroretinol + A = all-trans-retinol + AH(2). Note that this reaction has only been observed to occur in the opposite direction.

Genes annotated directly (1):
- Retsat (retinol saturase): enables, IEA; ISS; IBA; ISO; 1 more

Identifier: GO:0051786
Synonyms: (13,14)-all-trans-retinol saturase activity; all-trans-13,14-dihydroretinol:acceptor 13,14-oxidoreductase activity; all-trans-retinol:all-trans-13,14-dihydroretinol saturase activity
Parent terms: is a oxidoreductase activity, acting on the CH-CH group of donors
